PD139247
Homo sapiens, Probes & Drugs

Targets (4):
- CAVIN4 (caveolae associated protein 4): covalent
- MURB: covalent
- MURD: covalent
- MURE: covalent
